Transcription factor: DUXA (double homeobox A)
Species: Homo sapiens
Database: ChEA3 tissue library, heart
Content: genes co-expressed with the factor in samples of this tissue

Co-expressed genes (300):
CSF2 THAP12P8 AC009237.2 IBSP APCDD1L TNFRSF11B RP11-564P9.1 CDH10 SPOCD1 PSG1 CCDC190 NPY4R2 CERKL TREML3P RP11-95M15.2 YWHAQP7 RP1-186E20.1 RP11-336N8.4 PDIA5 PDCD1LG2 CDK15 KCTD4 PCDH10 UTS2 KIAA1549L
RP11-438L7.3 KRTAP1-5 ATL1 CNIH3 WNK4 GLIPR1 RP11-1E1.2 ETV7 PSG5 PLXNB3 PADI1 GAS6 AC093162.5 TRBV12-4 KCNU1 DRAM1 MTCL3 IL6 RP11-96O20.4 C9 CEACAMP10 ULBP2 ARSB RXFP1 KIRREL3
TMEM171 SEMA4F AL590763.16 RGS4 AL022397.1 KRT87P KRT81 RPL23AP93 VEGFC ITGB1P1 RP11-680E19.2 ULBP1 CDH8 FNDC7 TIMM8AP1 PAPSS2 SPRED3 CD200R1L TCP11 HAS3 TREML4 ZC3H12A RP11-331H2.4 ASPHD1 C5orf46
MOK HHIPL1 KDELR3 ARMC9 CEACAMP7 MC4R KRTAP2-2 PRUNE2 ITGA5 TAGLN GALNT5 KRTAP1-1 PLBD2 KRTAP2-3 DAB2 CTD-2014B16.2 FTH1 UCHL1 CPA6 FAM3C2P RP11-1180F24.1 RP11-359H3.1 PLOD2 BST1 CTD-2138O14.1
GBA1 CALD1 MYO1D CELA1 FST ITGBL1 AP000351.3 TM7SF3 OXTR PTP4A2P1 PRSS12 TOR1B RP11-198M15.1 ATP5PBP5 AC090094.1 RP3-403A15.5 TMEM200A TNFRSF10D CARM1LP FGF5 ITGB1 MARCHF10 SLC2A6 FMN2 DPP4
SLC22A14 AMIGO2 MYH13 CCL26 PGAM1P7 RECK ADAM12 RP1-52D1.1 DUX4L51 RP11-989E6.13 MFAP5 AC009237.16 MGARP TAF7L PIGV NFASC CGREF1 BCL2L2-PABPN1 STS CSMD2 RIGI RPL23AP24 RP11-33O4.2 JHY MS4A12
RP1-102E24.6 MTX1LP DIRC1 RGS7BP COLGALT1 RP1-199J3.5 XXCOS-LUCA11.5 LOXL3 CNTNAP1 MFSD2A ATP10A FAP ATP8B1 TMED3 TMEFF2 LRP10 CAP1 C6orf58 TRPV2 GALNT10 CNGA3 RP11-578F21.9 CTAGE1 C11orf24 CYP24A1
IGSF23 ANXA5 NT5E DIPK1A RP11-758N13.3 RP11-529A4.4 DAW1 ANO10 CCIN ADAMTSL1 BACE2 CSRP1 DDAH1 FCHSD1 ENO1P4 ITGA2 ALDH1B1 EDIL3 EVA1A COL8A1 DEGS1 ITGB5 IFNWP19 ADAMTS12 THBS1
LOX VN2R19P EPDR1 PIEZO1 A4GNT MAN2B2 LRP12 RPL23AP47 RAB36 CA12 TGM5 LTBP2 ACTL7B PLPP4 DRP2 TMEM237 RP11-676M6.1 KRT86 CACNG8 SLC39A6 SUSD1 RP11-598D12.4 CTD-3162L10.5 GBP3 PIGZ
NTSR1 BCAR3 SH2D5 FAM86MP PLA2R1 ATP6V1G3 SUPT20HL1 KCTD8 IFFO2 CYB561 RAC2 FBXW10 DNASE2 SLC2A10 RP11-72M10.4 F2R BHLHE41 SLC38A12 PVR RP11-686D22.7 AP1S1 PLXNA3 NLRP10 CPA4 FBXW11P1
MYDGF CTC-432M15.3 MYEOV ANKRD26P1 RP4-665N4.4 COL4A1 ATP2C1 GLS CAMK2N2 MCOLN2 CALU SLC35C1 CREB3L1 RP11-686D22.3 PLPPR2 SH3BGRL3 ALG1L13P BZW1P2 OR7E102P CERCAM ABC13-48559800H2.1 TMPRSS7 PLOD3 CFAP157 RP1-95L4.4
ITGA11 CALHM5 ATP10D C5orf58 GPR176 IFNWP2 CD44 ERGIC1 KRT38 NIBAN2 TEKTIP1 POLH PLOD1 PRSS53 FICD MROH2A ROS1 ARSJ ACTN1 SERPINE1 QPCTL TSSK5P AC108463.2 LAMP2 RCN3
